# Behr syndrome

Organism: Rattus norvegicus
Source: Rat Genome Database disease ontology annotations
Evidence codes: ISO sequence orthology

A nervous system disease characterized by early-onset optic atrophy, ataxia, pyramidal signs, spasticity, and intellectual disability that has material basis in homozygous or compound heterozygous mutation in the OPA1 gene on chromosome 3q29.

Genes annotated directly (1):
- Opa1 (OPA1, mitochondrial dynamin like GTPase): ISO from CTD; ISO from OMIM; ISO from ClinVar PMID:11017079

Identifier: DOID:0111580
Synonyms: ABORTIVE CEREBELLAR ATAXIA; Abortive cerebellar ataxia (BEHRS); BEHRS; infantile hereditary optic atrophy, Behr complicated form of; infantile hereditary optic atrophy, with neurologic abnormalities; optic atrophy in early childhood, associated with ataxia, spasticity, mental retardation, and posterior column sensory loss
Parent terms: is a autosomal recessive disease; is a intellectual disability; is a syndrome; is a optic atrophy; is a Hearing Loss; is a Ataxia; is a Spasm
